Organism: Xenopus laevis
Source: Alliance of Genome Resources disease annotations
Evidence codes: IEA electronic annotation

Associated genes (11):
- ampd1.L (adenosine monophosphate deaminase 1 L homeolog): implicated via orthology, IEA based on AMPD1 (Hsa)
- ampd1.S (adenosine monophosphate deaminase 1 S homeolog): implicated via orthology, IEA based on AMPD1 (Hsa)
- apoe.L (apolipoprotein E L homeolog): implicated via orthology, IEA based on APOE (Hsa)
- apoe.S (apolipoprotein E S homeolog): implicated via orthology, IEA based on APOE (Hsa)
- ckb.L (creatine kinase, brain L homeolog): marker via orthology, IEA based on CKB (Hsa)
- ckb.S (creatine kinase, brain S homeolog): marker via orthology, IEA based on CKB (Hsa)
- ckm.L (creatine kinase, M-type L homeolog): marker via orthology, IEA based on CKM (Hsa)
- ckm.S (creatine kinase, M-type S homeolog): marker via orthology, IEA based on CKM (Hsa)
- f2.L (coagulation factor II, thrombin L homeolog): marker via orthology, IEA based on F2 (Hsa)
- f2.S (coagulation factor II, thrombin S homeolog): marker via orthology, IEA based on F2 (Hsa)
- nnmt.L (nicotinamide N-methyltransferase L homeolog): marker via orthology, IEA based on NNMT (Hsa)

Disease: left ventricular failure
A congestive heart failure that is characterized by dysfunction of the left ventricle, resulting insufficient delivery of blood to vital organs.
Identifier: DOID:0051064
Synonyms: left heart failure; left ventricular dysfunction; left ventricular dysfunctions
Parent terms: is a Ventricular Dysfunction
